# microtubule depolymerization (GO:0007019)

Organism: Caenorhabditis elegans
Source: WormEnrichr library Coexpression Predicted GO Biological Process 2018
Set type: genes predicted for the term from their co-expression with genes already linked to it

Genes (149):
- abi-1 (SH3 domain-containing protein)
- age-1 (Phosphatidylinositol 3-kinase age-1)
- aptf-3 (Transcription factor AP-2 C-terminal domain-containing protein)
- apx-1 (Anterior pharynx in excess protein 1;Delta-like protein;EGF-like domain-containing protein)
- ari-1.4 (Ariadne domain-containing protein;RBR-type E3 ubiquitin transferase)
- atx-3 (Ataxin-3 homolog)
- C01F1.6 (Ankyrin repeat domain-containing protein)
- cdc-25.1 (M-phase inducer phosphatase cdc-25.1)
- ced-2 (Cell death abnormality protein 2;SH3 domain-containing protein)
- ced-3 (Cell death protein 3 subunit p17)
- cgh-1 (ATP-dependent RNA helicase cgh-1)
- chin-1 (Chimerin 2)
- chl-1 (ATP-dependent DNA helicase chl-1)
- cpar-1 (Histone H3-like centromeric protein cpar-1)
- cpb-3 (Cytoplasmic polyadenylation element-binding protein 3)
- cpg-1 (Chondroitin proteoglycan 1)
- cpg-2 (Chondroitin proteoglycan-2)
- cpna-3 (VWFA domain-containing protein)
- crml-1 (CARMIL pleckstrin homology domain-containing protein)
- cyb-2.1 (G2/mitotic-specific cyclin-B)
- cyb-2.2 (Cyclin N-terminal domain-containing protein)
- cye-1 (G1/S-specific cyclin-E)
- cyp-31A2 (CYtochrome P450 family)
- daf-18 (Phosphatidylinositol 3,4,5-trisphosphate 3-phosphatase and dual-specificity protein phosphatase daf-18)
- daz-1 (DAZ protein 1)
- dcap-2 (m7GpppN-mRNA hydrolase dcap-2)
- dna-2 (DNA replication ATP-dependent helicase/nuclease DNA2)
- drsh-1 (Ribonuclease 3)
- ebp-2 (Calponin homology domain-containing protein)
- ect-2 (Protein ECT2)
- egg-4 (Inactive protein-tyrosine phosphatase egg-4)
- egg-5 (Inactive protein-tyrosine phosphatase egg-5)
- elli-1 (Enlarged germline granules protein 1)
- ergo-1 (Piwi domain-containing protein;Piwi-like protein ergo-1)
- F52B5.2 (Protein kinase domain-containing protein)
- fem-2 (Protein phosphatase fem-2)
- fem-3 (Sex-determination protein fem-3)
- fsn-1 (F-box/SPRY domain-containing protein 1)
- gfat-1 (glutamine--fructose-6-phosphate transaminase (isomerizing))
- gfat-2 (glutamine--fructose-6-phosphate transaminase (isomerizing))
- gla-3 (C3H1-type domain-containing protein)
- gld-1 (Female germline-specific tumor suppressor gld-1)
- gld-3 (Defective in germ line development protein 3)
- glp-1 (glp-1/Notch intracellular domain)
- gon-14 (HAT C-terminal dimerization domain-containing protein)
- gon-4 (GON-4-like protein)
- gpd-1 (Glyceraldehyde-3-phosphate dehydrogenase 1)
- gpd-4 (Glyceraldehyde-3-phosphate dehydrogenase 4)
- gtf-2H2C (General transcription factor IIH subunit 2)
- hcp-1 (HoloCentric chromosome binding Protein)
- hmg-12 (High mobility group protein hmg-12)
- hmp-2 (Armadillo/beta-catenin-like repeat protein;Beta-catenin-like protein hmp-2)
- hop-1 (Presenilin hop-1)
- hrde-1 (Argonaute protein hrde-1)
- icp-1 (Inner centromere protein ARK-binding domain-containing protein)
- ifet-1 (Translational repressor ifet-1)
- ima-1 (Importin subunit alpha-1)
- ima-2 (Importin subunit alpha-2)
- inx-22 (Innexin)
- jmjd-2 (Lysine-specific demethylase 4)
- K12D12.5 (RNase H domain-containing protein)
- kca-1 (Kinesin Cargo Adaptor)
- kin-4 (non-specific serine/threonine protein kinase)
- klp-18 (Kinesin motor domain-containing protein)
- klp-19 (Kinesin-like protein klp-19)
- lag-1 (Suppressor of hairless protein homolog)
- lat-1 (Latrophilin-like protein 1)
- lem-4 (Ankyrin repeat and LEM domain-containing protein 2 homolog)
- let-99 (Protein let-99)
- lex-1 (Tat-binding homolog 7)
- lin-54 (CRC domain-containing protein;Protein lin-54)
- marc-3 (E3 ubiquitin-protein ligase marc-3)
- meg-1 (Protein meg-1)
- meg-2 (Protein meg-2)
- meg-3 (uncharacterized protein)
- meg-4 (J domain-containing protein)
- mes-1 (Protein mes-1)
- mes-4 (Histone-lysine N-methyltransferase mes-4)
- mex-1 (C3H1-type domain-containing protein)
- mex-5 (Zinc finger protein mex-5)
- mex-6 (Zinc finger protein mex-6)
- mig-5 (Segment polarity protein dishevelled homolog mig-5)
- mre-11 (Double-strand break repair protein mre-11)
- mrp-4 (Multidrug resistance-associated protein 1)
- nasp-2 (Tetratricopeptide SHNi-TPR domain-containing protein)
- noca-1 (Non-centrosomal microtubule array protein 1)
- nos-1 (Nanos-type domain-containing protein)
- npp-22 (Nucleoporin ndc-1)
- npp-9 (Nuclear Pore complex Protein)
- nprl-3 (GATOR complex protein NPRL3)
- nse-1 (Phorbol-ester/DAG-type domain-containing protein)
- nse-4 (Non-structural maintenance of chromosomes element 4)
- ntl-2.2 (NOT2/NOT3/NOT5 C-terminal domain-containing protein)
- num-1 (Numb-related protein 1;PID domain-containing protein)
- oma-2 (CCCH-type zinc finger protein oma-2)
- ooc-3 (Chloride channel CLIC-like protein 1)
- orc-1 (Origin recognition complex subunit 1)
- par-3 (PDZ domain-containing protein;Partitioning defective protein 3)
- pgap-1 (GPI inositol-deacylase)
- pie-1 (Pharynx and intestine in excess protein 1)
- plk-1 (Serine/threonine-protein kinase plk-1)
- plk-2 (Serine/threonine-protein kinase plk-2)
- pold-1 (DNA polymerase delta catalytic subunit)
- polh-1 (DNA polymerase eta)
- pos-1 (RNA-binding protein pos-1)
- prg-1 (Piwi-like protein 1)
- ptr-2 (SSD domain-containing protein)
- puf-3 (PUM-HD domain-containing protein)
- puf-5 (Pumilio domain-containing protein 5)
- puf-6 (Pumilio domain-containing protein 6)
- pup-2 (PAP-associated domain-containing protein)
- rad-51 (DNA repair protein RAD51 homolog)
- rcor-1 (REST corepressor rcor-1)
- rde-3 (PAP-associated domain-containing protein)
- rga-3 (Rho-GAP domain-containing protein)
- rict-1 (RICTOR_N domain-containing protein;Rapamycin-insensitive companion of mTOR domain-containing protein)
- rme-2 (EGF-like domain-containing protein)
- rnp-8 (RRM domain-containing protein)
- samp-1 (Transmembrane protein 201 homolog)
- scc-1 (Sister chromatid cohesion protein 1)
- sep-1 (Separin homolog sep-1)
- set-9 (Histone-lysine N-methyltransferase set-9)
- sip-1 (Stress-induced protein 1)
- snpc-1.2 (SNAPc (Small Nuclear RNA Activating Complex) homolog)
- spn-4 (RRM domain-containing protein)
- sqv-5 (Chondroitin sulfate synthase sqv-5;Hexosyltransferase)
- srgp-1 (Rho-GAP domain-containing protein)
- sun-1 (Sun domain-containing protein 1)
- sup-17 (Disintegrin and metalloproteinase domain-containing protein 10 homolog)
- T19H12.2 (Acidic leucine-rich nuclear phosphoprotein 32-related protein 2)
- tbc-2 (PH domain-containing protein)
- tbp-1 (TATA-box-binding protein)
- tdc-1 (Tyrosine decarboxylase)
- tsp-12 (Tetraspanin-12)
- ubq-1 (Ubiquitin-related)
- ufd-3 (PUL domain-containing protein;Ubiquitin fusion degradation protein 3 homolog)
- unc-71 (Disintegrin and metalloproteinase domain-containing protein unc-71)
- usip-1 (U6 snRNA-specific terminal uridylyltransferase)
- usp-46 (Ubiquitin carboxyl-terminal hydrolase 46)
- vab-1 (Ephrin receptor 1)
- wago-4 (Argonaute protein wago-4)
- wee-1.3 (Membrane-associated tyrosine- and threonine-specific cdc2-inhibitory kinase wee-1.3)
- xpf-1 (DNA repair endonuclease XPF)
- Y57A10A.31 (RING-type domain-containing protein)
- zif-1 (Zinc finger-interacting factor 1)
- zipt-11 (Zinc transporter ZIP11)
- zipt-7.1 (Zinc transporter zipt-7.1)
- zwl-1 (Protein zwilch homolog)
- zyg-11 (Early embryogenesis protein zyg-11)
